# H3K4me3_iPS DF 19.11 (part 2 of 3)

Organism: Homo sapiens
Source: Harmonizome dataset Roadmap Epigenomics Histone Modification Site Profiles
Set type: histone modification site profile
Association: gene-histone modification site profile associations by modification of histone near gene in cell or tissue
Measurement: histone DNA-binding by ChIP-seq

Genes, continued:
EIF2A, NDUFS7, MMP24, SNORA71E, ABCC10, ITIH5, SEC14L5, COA3, TMEM116, TNFAIP8, CNOT11, ETV3, CC2D2B, ZBTB43, NRIP1, SLC2A10, DECR1, ZNF619, WSCD2, NOL7, HOMER3, PLEKHA8P1, ANKH, ZNF35, PACS1,
ZNF599, PRMT2IP, RPP25, PMM1, MIR484, TRAIP, NECAB2, ZCCHC12, PIN4, MYO6, JAZF1-AS1, FAM167A, TRIM41, EMC7, EIF4G3, BORCS7-ASMT, PDZD9, SGPP1, NUCB2, PET117, XKRX, RBFA, TRIM13, EBAG9, SCN1B,
IGFBP6, SYTL2, SMG7, ASPNAT, KIAA0319, CRIP2, DNAJC27, RPRD1B, DOCK5, TCEANC, ST3GAL5, AMOTL2, MYO5A, PYROXD2, RCE1, PARPBP, MYO9A, SPIN1, ITPR1, BRCA2, H2AC8, COL15A1, DENND4A, PRXL2C, APOO,
GPKOW, DEGS2, SWSAP1, UVSSA, PPP1R3C, SLC27A2, ANO5, SCAMP1, CNTNAP3B, FAM81A, SPAG5-AS1, EPHB2, IQUB, TMEM45B, UGCG, PLCL2, RAPSN, TNFRSF10C, SMAD5, COX19, EMC3, EXOSC1, WARS1, ZNF784, CLK1,
CEP78, PPP1R21, KBTBD6, WWC2, ANAPC2, CWC27, MIPEP, LRRC28, UBE4A, GALK2, PRELID3B, SNRPD2, YIPF1, TP53BP2, IAH1, IFT52, YWHAG, ATP5F1C, TMEM87A, AIRE, DYNLRB2, SYT2, SPAG4, CRPPA, ANKRD40,
HSPB2-C11orf52, PDHA1, RBBP4, DHRS4L2, EDC3, DRAM1, EIF2B4, EXOC3L2, ZNF408, SKA1, WASHC2C, FMNL1, NDUFB5, LOC100289495, CIBAR1, STAG3L3, RPAP1, AKR7L, ZNF566, ARHGAP18, CARD19, EML5, KHK, SSTR3, ENHO,
ARMC10, RBX1, DCAF6, CEP152, CCDC174, PPP1CC, MUL1, WDR75, GABARAPL1, RPL26, ESAM, POMP, USP19, PLIN2, IFT38, SUCO, MRPL46, RALGDS, ZNF140, ATP10A, AAR2, KLF15, NGDN, NOCT, PLXNB3,
ANTKMT, ZNF432, HYKK, ZEB1, YPEL1, PBXIP1, NECAP1, DYNC1LI1, C5orf22, PSMC6, SNTG2, RAP1GAP, CWC15, TSPYL2, ZNG1E, KCNC2, ZFAND2B, CHAMP1, IFTAP, TIMM8B, MTARC2, IFT70B, ABO, GDAP2, ATAD3A,
PRKCI, PAXBP1, PSMB4, ZNF697, KIF9, COQ3, WWP1, COIL, PKD1L1, OGDH, BMAL1, ISG15, ONECUT2, AFF4, TMEM52, ALDH1L1, LHCGR, RHBG, EPM2AIP1, RRAGC, VPS39, ERLIN1, MARVELD2, MVK, TMX2,
OR2L13, MAGEF1, GYPC, MRE11, ATXN1L, GPR75, ELP2, HERPUD1, TP53TG5, MIR1247, NMB, CEP250, ALDH2, MIR645, ACVR1, SEC11A, SPR, RAB22A, PEX13, INTS8, SLC5A7, STX1B, TOX, ABCD2, PIP5K1C,
LAMA4, ALG8, KBTBD8, RECQL, STX3, PRR5, TMED7, PKD1, PPM1L, MT1L, SYN2, KCNQ3, IL1RAPL2, METTL6, WDR91, CEP350, SHMT1, CETN3, CCDC43, COQ2, BNC1, SPATA6L, ZBTB46, SENP7, SAMD8,
CAVIN3, RSPRY1, CHN2, ARHGAP40, MTMR11, ASIC1, GXYLT1, PDXDC1, DDX49, DELE1, SNORD52, TEX30, TBX20, ADCK5, EFHD2, ELAPOR1, C3orf70, DR1, XKR4, ADAM11, TLE4, BRK1, GMPPB, CATSPERZ, FAM229B,
RAMP2, ATP5MC1, GPR39, PRDM6, CTTNBP2NL, JMJD7, CHAC2, ANKRD20A11P, SNORA9, MAP9, CNOT7, QRICH1, STAG3L2, NEURL3, HPSE2, NPC1, CCNG2, GAREM1, RCN2, RHCG, LOC145783, COL26A1, BCS1L, SEMA3A, BRIX1,
CDIPT, METTL25, CSNK2A2, MRPS14, EMSY, LRRC2, TSTD2, LOC728743, RAX, WDR48, ASPSCR1, CAV2, ZNF510, SCFD1, THAP6, GSTO2, DPP9, MSC, PSMC5, RHOT1, FBXL5, NUP85, HAP1, IBTK, SSTR5,
PRRT3, SPO11, PLA2G12A, RNF43, CISD2, DNAJC25-GNG10, NTAN1, USP35, XRCC4, CDK11A, MAGOH, CNN1, ALG14, LRRC42, TST, OPTN, DHDH, ETFRF1, PERP, ARHGEF3, SPIN2B, PDE2A, MIR371B, EBP, AUP1,
OIP5-AS1, PSRC1, LOC100506368, STEAP1, FGF19, TGS1, LOC100130451, ZNF513, NEU3, RPN2, RPS27L, CAPS2, OSBPL6, SHC2, FAM3A, TAF2, VSTM2L, ZNF354C, MAT2A, PSMA3, HEATR6, FBXO4, RNF4, AK9, PITPNM3,
RANBP2, LNPEP, FAM32A, RTF2, ZNF652, GNA13, TSPAN19, EIF2S2, SSR2, KLF3, RFX1, MVB12A, MYRIP, TMED5, H2AC1, QRFPR, MAOB, DCAF8, RYK, CLUH, CYB561, MDH1B, SELENOK, LOC554206, PDCD6,
KLHDC10, DDX55, SNORD58B, PIBF1, RCSD1, FCHSD2, TRMT13, HCN2, TELO2, CENPC, PCDH9, NDP, VWDE, RUFY2, ULK2, SNX2, ARF1, CD2AP, ARL6IP6, NSRP1, LY6S-AS1, CPAMD8, RIC1, DDX17, GINM1,
ATAD2B, SNX9, DCHS1, BPNT2, COPA, ATRIP, LCE1A, MIR3186, DDX51, VAMP4, SNORD54, COQ8B, KIF11, MAD2L1, FZD4, INTS3, LRRC36, ASMTL, AOPEP, TRAM1L1, AP5M1, FRA10AC1, CHAC1, GBX1, MIR3652,
PTGER3, DPY19L3, YY1AP1, DUSP14, ERAL1, MAP4K4, DSTN, LACTB, MIER1, TXNDC17, TMEM177, CSF2RB, DXO, CTSH, TJP1, FBXW9, CNEP1R1, RBBP5, RNLS, TGFA, C1orf21, DLGAP1, TNKS, MVB12B, CTSO,
GJB7, DGCR6, H4C8, SPART-AS1, NCF2, MRPL9, TCEAL3, PTDSS1, NGRN, PINX1, GAS5, KIF2C, MAST2, TIMM10B, ITGB8, H2BC6, DNER, SEH1L, RPAP2, SRRM1, MPP1, INSYN2B, MEX3A, BCAS4, AREG,
SLC17A6, PSMA2, ASB1, MOXD2P, CARMIL3, VPS37A, LOC100272217, CNST, RSBN1L, GPRIN2, MTFR1L, TEFM, OLMALINC, LY6H, TCHP, FAM120B, FAM86DP, IFI30, ROBO2, TTK, HYAL3, NUDT18, SLC25A15, COQ5, SORBS3,
LRTM2, YY1, DYNC2LI1, MPLKIP, ZNF398, NQO2, ADCY8, RING1, MAP2K5, FSTL3, HORMAD2, GPT2, C12orf75, TFPT, FBLN2, HEG1, DLK1, TRMT2A, KIF6, MTERF4, CASD1, PFKM, ADAM8, RNASET2, NCSTN,
ERGIC3, ZFC3H1, FHIT, ZNF578, SAFB2, TAF7, CACNA1A, ECT2L, RIMKLB, STAM2, NEK5, MAPK9, FOXI2, MEGF6, POMT2, GGA1, LINGO1, LOC100506207, BAHD1, C11orf52, GART, MRM1, EML2, CASP8AP2, DAPK2,
INPP5J, UTP20, B3GAT1, HAUS3, ZKSCAN2, BORA, C19orf44, PDAP1, NECTIN3, C20orf141, HOOK3, FAM111B, KCTD2, LOC100507250, ZNF649, ALAS1, ADGRG6, IPMK, HMGN2, SUGCT, GPR151, CLEC2L, ZCCHC17, SARNP, POLR3K,
CNOT6L, FGF12, ZSWIM3, APH1B, MIR152, JAKMIP2, MBOAT1, ARMC7, S1PR2, CCDC69, PRICKLE1, ZNF804A, HEATR5A, UCHL3, RPL5, NDUFS4, STAT6, SMPD2, LOC643770, CDC5L, ZC3H12D, TMEM131, NRP2, CCDC136, SUZ12,
WIPI1, LGR5, C12orf60, BTBD17, PAMR1, BANK1, BBS12, PRELID2, MED26, ZNF614, ACTC1, RNF34, CRISPLD2, TMEM192, HSD17B12, ZC3H6, RAB6D, STMN1, CSTF2, CHAD, EPG5, VCF2, MKI67, FAM76A, RSRP1,
SETD2, TGFB2, GATC, SRSF6, CD99P1, CAMKMT, SPPL3, FBXO33, DHFR2, TAOK2, CSTF2T, PMS2, HOOK1, MTHFD2L, OTP, PROX2, SEC24A, FMC1, ATP11B, ALOX5AP, ZDHHC24, BSN, MIR371A, FCHO2, RPGRIP1L,
KIAA1217, ZNF592, COPB1, FAIM, SND1, TESK1, PSME3IP1, DPH3, LIG3, CORO1B, STAR, ZFP2, SFN, RIIAD1, XKR9, FBXO30, ZBTB8B, PECR, KLHL22, HSPA1L, EZH2, HECTD2, KIDINS220, RDH10, NSD1,
PDP1, MRPL14, ZNF546, LIN7C, ANKEF1, BMS1P4, PCYT1A, BOLA3-DT, YIPF6, C5orf34, GOLGA3, PPHLN1, TWIST2, SLC7A6OS, SLC9A2, SMARCAL1, C1orf115, HSPB2, MYO9B, TSC2, CACNA1H, MCMBP, ATP11A, ZNF506, ZNF367,
C22orf39, PLCB2, TRIO, DICER1-AS1, ZNF16, SF3B3, HSPA13, CCNE2, MMP16, IRF2BP1, MCM8, MATN2, DDX50, ARHGAP11A, ALOX15, CTNND2, NEURL1B, NFKBIZ, DRC2, LRIF1, DHX40, TRADD, MGST2, MIR574, MEIS3P1,
QTGAL, TUBB6, ITGB5, MED30, ANKRD6, TTC22, POLL, PSD3, ZNF32, COQ8A, STXBP4, RAB2A, TMEM107, DRC1, NOL10, TMX3, POU4F2, CANX, CPAP, PBLD, SPG21, INPP1, ALCAM, PCED1A, NOL6,
SRPRA, ATF6, LOC100289561, SYT10, RNF144B, THAP10, BBS5, FLJ23867, LOC284837, GRAMD4, PRDM1, MARCHF11, CA5B, COPS6, RGS19, MINDY3, DCTN3, PURG, ANK3, LOC643387, ARSA, VPS25, SLC25A43, ABHD5, RNU4ATAC,
SANBR, PRKCQ, AXIN1, CDC23, SLC15A3, CACNG3, SEC16A, TAOK1, ERMP1, GAS2L3, FAIM2, JUNB, LOC100287015, PPCS, CRYBA2, FBLL1, LOC200726, CAPN10, ICAM4, ECE1, MAGI2, CEP63, SLC35E4, INPP5A, THOC5,
ZC3H18, NBEAL1, PPP2R3C, MSTO2P, C1orf159, HNRNPA1P10, SLC46A3, SLC9A7P1, AGTR1, SPC25, DAW1, TMEM94, DET1, KCNJ11, CEP89, PTK2B, LIMCH1, SLC35B3, PROSER1, ZSCAN25, CCNI, ZNF7, MAPKAPK3, APBA1, RER1,
ESPN, RNF32-DT, RP9, IRS4, TCF7, GTPBP2, ARNT, ANKIB1, BICD2, MASTL, GEMIN8, DNAJA2, TNFRSF1B, DISP1, MT1M, ACVRL1, BCAT2, PLEKHO2, TRMT11, MIR3138, TMEM121, ATOH1, MTERF3, NAA80, TMED2,
PJA1, SSH3, BBOF1, TCL1A, XPO7, GABRP, MSTO1, ST3GAL4, USP32, ITGA9, NALF2, NUDT14, SPDYA, STAT2, SNED1, NPPC, RPL21, FMR1, PARP16, LRRC1, ZNF833P, ARIH2, ZNF233, C1QBP, RBM8A,
LDLRAP1, ZSCAN16, SERPINE2, SIRAL1, STX11, GRK5, VIRMA, MAK16, C4orf46, PRPF4, PKDCC, MOGAT1, TMEM161B, UVRAG, LOC339874, RWDD3, ATP6V1G1, DNAJC27-AS1, P2RX2, HES4, DENND2C, SOCS4, ZNF774, ARRDC1, LGI3,
ZSCAN32, IFT20, FSTL5, GSTK1, RYBP, AFG3L2, LMNTD2, TSEN15, CLMP, CRTC1, TRPT1, PDZD11, STMP1, MAMLD1, UBE3C, PTPN12, SUPT6H, MICU3, SLBP, UST, CAMSAP1, ANKS1B, KCNV1, ARMC2, XPC,
UCHL5, EPSTI1, SH3BP5L, MCTS1, ADPRM, KXD1, AP3S2, DHX29, LRRFIP2, KLC4, UNC119, NIPAL4, RDH13, ZNF20, GPR161, THAP5, LRRC15, NPHP3, LOC728730, RRM2, SLC12A2, GLDC, ARHGEF18, MAGED1, RWDD1,
FAM86EP, GLI4, CPLX1, NCKAP1, ALKBH4, PRPF3, ARMCX2, CMTM2, TGFB1I1, EEF1AKMT3, STIM1, KLHL42, AMN1, OVOL1, HES6, YIPF4, CEP162, CAAP1, VPS26B, ASCL1, ADAM9, IGF2R, DNAI7, IFIT5, RFX3,
NDUFAF8, SYBU, ALYREF, GTF2F2, XK, COL7A1, MAP3K4, RPS13, DDX60, SEMA7A, LAMA5, LONP2, GLT1D1, SIK1, DENND2B, COG1, RRP15, YWHAH, NLN, RITA1, SLC35H1, KLF4, WDR5B, PIK3R2, PMPCB,
KIF23, MED7, NKRF, ECE2, GPCPD1, DAPK1, SPOPL, FEM1B, ITGB3BP, LYSMD4, BDNF-AS, C1QTNF1, CFAP184, FLYWCH2, ASAH2B, TLN1, KCNA1, B3GNT3, SYNC, INPP5F, ADGRG3, ADH5, TOM1L1, YBX1, FAR1,
LOC645166, TM2D3, LOC100132356, FKBP15, NAPA, ZNF232, MTARC1, PAQR8, NPTX2, TP53INP1, LGR6, EAPP, RPUSD4, PENK, GMFB, NDUFB11, ZNF780B, SULT4A1, MED14, PGBD2, ZNF491, PDE8B, NQO1, ACOX1, KIAA1586,
LANCL1, ARIH1, AGTPBP1, JMJD1C, GLRB, MRTFA, MAP1LC3C, ZNF41, TIGD1, WRN, UBN1, MIR760, EEF1AKMT1, LTO1, ZMYM1, TRAK2, DCUN1D1, USP30, GPALPP1, TRAPPC1, TRIM44, DDB2, SEC24B, OSBPL1A, INTS15,
R3HDM1, RALYL, CDC14A, QKI, NIT1, STARD4, SUPT16H, CD47, RAB37, ANXA2, SLC60A1, PLD3, SNRPF, ABHD18, WDR4, TADA2A, ZW10, GUK1, SPAG5, OSBPL3, TPD52L2, FBF1, UGDH, APOM, PLA2G15,
PC, TTC8, CLRN1-AS1, ASCC3, RFK, ANAPC1, APAF1, DPH6, WSB1, KBTBD11, SUCLG1, MRPS33, VPS54, CNTN2, HSPA14, APBB3, PON3, MED4, MAGEH1, DYM, ZNF160, TSPAN3, LRGUK, ACADS, ZNF83,
GNMT, FAM66E, PARG, DUSP3, RPL9, KHDC4, JMJD6, ZNF133, USP2, DGCR6L, SYCE1, SHPRH, CEBPA, MTRR, SEC61B, AP3M1, MFNG, ZNF512, MIS18BP1, ZNF451, HACD1, ABCB4, MRPL48, MTUS1, BMP8B,
TTLL3, TRMT5, PITRM1, MAP3K7, CACNA1G, CDH11, SMYD5, HELT, TPRG1L, ADGRA1, RAB38, ANAPC4, MIF, PLA2G4A, MYRF, VCPIP1, LARGE2, IGF2BP1, RALBP1, SMUG1, EPB41L2, UBR7, LAMTOR5, DNAJB9, NCBP1,
CPNE7, LINC03042, TTBK1, ZNF468, ZNF876P, ADRA2C, PDLIM3, ANKRD29, HOMER1, FAXC, LEO1, FIP1L1, NAALADL1, UBE2E2, ZNF350, IDH3A, SLC25A10, PKIG, EDN3, UBE2V2, AGBL4, SEMA4B, DNAH8, GRAMD1C, TEX56P,
HSPB6, LOC440173, PON1, CYB561A3, LOC339529, EMC8, TTC12, CYB5B, RIOK2, FOXO3, C16orf86, FAM201A, ZNF670, RSPH3, NFKBIB, SOX21, IMPA2, ST8SIA4, RPL6, FSTL1, DTD1, LRRFIP1, PMM2, H2AC14, IGF2BP2,
NDUFAF5, C5orf15, FAM161A, TEKTL1, NUDT16L2P, RFX2, TP53TG1, SKA2, SERTAD3, BIRC2, PPP4R1L, EPC2, CXorf58, CASKIN2, BRINP2, ATG12, KCNJ10, PNMA8B, DENND5B, SPSB3, TBCD, SYK, MED6, ZWILCH, SKOR1,
CUX1, DARS1, SMYD2, GSAP, LOC100128164, C5orf52, MGME1, LOC100506585, C21orf91, DNAH10, CXXC4, GNAO1-AS1, NUDT21, APMAP, SLC30A1, ISOC1, TEC, RAD51, SLC6A20, CERKL, ZNF487, PHLDA1, AS3MT, HDAC7, GREB1L,
PTPN18, TRAPPC2, YJU2, IRX5, ZNF12, ZNF410, CC2D1A, BEND5, SEC61G, IKBKB, N4BP2L2, HDGFL3, RYR3, COG2, PDLIM4, POPDC1, GTF2E1, ADIPOR2, TIPIN, BPGM, STRADB, WBP1, H2BC5, ZNF45, PARK7,
C11orf91, RTN4IP1, LYN, RPL21P28, DNHD1, GPR157, CACNA2D1, BBS1, FSD1L, CIMAP3, RANBP1, AKAP5, TBC1D10A, LMTK1, CARMIL2, ARHGAP26, TMEM38B, PCBP1, TIMM10, SSX2IP, WDR93, SENP5, LHX6, IFNAR1, TINCR,
DAP3, NEDD4, SSPN, UBE2D4, CCNE1, NRCAM, ARHGAP5, POLR1H, CPOX, OVCA2, SLC35D3, CCDC93, KCTD19, MEIS2, MOB1A, ZNF561, TCF15, TBC1D5, GLT8D1, NUP93, SRFBP1, UCKL1, TAF1B, CRTC3, ALG2,
GSTCD, GTF3C2, MFSD12, MIR23A, RIMS1, TIMM9, FASTKD4, FAM20B, AIG1, WASF2, TMEM167B, SUCLA2, PPP1R3F, NANP, ETFA, UNC13B, TOP2B, KIAA0040, HFM1, B9D2, MRNIP, SLC35A4, FAM151B, FPGT-TNNI3K, CLASRP,
SELENOI, INGX, TLE6, CNP, MRPS6, FADS3, WDR26, RXRG, DHRS4L1, ZBED5, SRXN1, TBC1D22A, ZNF629, METTL4, CLDN23, HTATSF1, RGL1, COBL, FAM117B, BMAL2, C1QTNF4, LRRC14, PPP1R1B, MCHR2, WASF1,
TOR3A, CDK8, ANKRD13C, CD99L2, MLNR, MIR4754, SRD5A1, LOC200772, ZC3H13, ARPC1A, PHOSPHO1, ACVR2A, FAAP100, SNX19, CLSTN2, LPIN3, PEX11G, COXFA4, ACOT4, BDH2, ATG4A, ROCK1, SUN5, CFAP95, BTG1,
NMBR, CLU, ARPC3, PCDHA10, MSL2, ERICH3, ARMH4, NUDT12, HDLBP, SLC46A2, DCBLD1, PIGV, SMC6, RSBN1, CHRNA7, MLYCD, ABHD10, TANC1, FUCA1, VPS13A, NLK, PCNX4, PPM1J, ELP4, LOC727710,
SMCO4, GJC3, MARCHF6, IK, ARHGEF16, C2CD3, VDAC3, MYZAP, COL4A3, TNIK, TNFSF12-TNFSF13, FAM114A1, MT3, KCNIP3, DFFB, ATP5F1B, MTRFR, PIGA, GCLM, EEF1D, IL6R, MIR3655, ZBED8, POP4, SYCE3,
PHF1, MAP4K5, MFN1, ALOX5, HARS1, TMEM61, BASP1, SEPHS1, TSPAN33, CCN3, NPRL3, CLPB, HSP90AA1, ANO3, BBS10, CYP24A1, CXCL14, POFUT1, PEMT, SSC5D, FAM174A, TSLIG3C, PIEZO1, LOC286059, EIF2B1,
BMERB1, TMEM54, PGS1, CDPF1, PRRG4, NFIA, SIRT2, S100A6, SRPX, UXT, CD38, ZNF26, TMEM203, STRN3, PDGFD, SGSM1, TSR3, KDM1B, TNK1, RHOBTB1, RAP1GDS1, VPS45, INTS4P1, PGLS, H2AZ2,
CCNB2, RABGEF1, OAF, TBC1D7, SUGT1P1, IL6ST, SLC35B2, TRPC5, SMC1A, CMC4, RBBP7, MMS22L, PTER, C14orf119, PLEKHB1, SNCAIP, E2F5, STK10, NOL8, NIPAL1, DSTYK, DPY19L2P4, NUP133, BNIP3, ATMIN,
RPS6KA4, ITSN2, MIR208A, PPM1D, AAK1, TUBGCP6, UTP15, FECH, ICAM1, HSBP1L1, HDAC6, RPAIN, KCNAB2, ANKRD34A, CEP164, SLC2A13, BLOC1S5, LOC654342, NRBP1, ACOX3, YWHAH-AS1, NDUFC2, NME4, ETFDH, PMVK,
POLE3, TRAF5, RNF180, FABP5, ARSI, WT1-AS, CHRNB4, REM2, RAD17, MTHFD1, IL10RB, MIR4523, FXYD7, BAALC, LOC100499484, GDF10, RNFT1, ORC6, HERPUD2, RMND5A, SLC35A1, IRAK4, ENGASE, SELENOF, CERCAM,
THUMPD2, HHIPL1, CDK5RAP3, NTPCR, NEUROG3, GON7, PARP15, YIPF5, FNDC11, SLC38A10, CCDC170, SPIRE2, SMTNL2, IL15, RABGAP1L, MCM3, TPT1, ZNF527, OPRM1, AKIP1, CCDC85C, CRYL1, ZNF121, ZNF44, SPIDR,
TSHR, BTBD6, CENPK, STARD10, TCP11L2, KLHDC9, VAMP2, PRRX2, DDX24, ART3, ZNF213, USP51, ZNF875, WWC1, TTC3, TBC1D1, CELSR2, GPR37, BCAS2, ZFYVE16, LMBR1, THSD7A, CIAO1, H2BC9, SNORD46,
NFYC, CPTP, QNG1, AVPR1B, PSME4, DANCR, RNF32, CNDP2, C2CD5, UFSP1, DEPDC7, ARHGEF10L, FGFR1OP2, TUBA8, ASB3, GALNT3, SLC22A3, SRSF1, RAB23, HPS4, GOPC, SPTLC1, TOP6BL, EFHD1, GTF2H1,
CNOT4, LOC647323, CTSC, SLX4, SCMH1, TWNK, GPR83, EFCAB6, SNHG10, BCAP29, CASP9, OSMR, LUZP2, CDC42, SUPT7L, PPDPF, DNAH14, RCAN3AS, WDR53, ZNF420, ZNF562, RANBP3, RTL10, CXCL5, GJB2,
TTC21A, DIP2C, COG8, ORC2, BCL2, SORD, NDUFB2, PEAK1, RBMS3, CSRP1, JRKL, WNT8A, PNMA8A, ZNF425, ZFP14, LMF1, NOL4L, RND2, HCG25, SEC61A1, TMED8, ZNF816-ZNF321P, TPX2, NFXL1, SMARCE1,
NDUFAF4, GTPBP8, COX10, CCDC34, LIN52, PSMD13, MAPK8IP3, ACOT12, NUMBL, SSR4, DBNL, ATP5PF, ISM2, GNAI3, DMXL2, DNAAF10, UQCRC2, PRPF38A, METTL2B, RPL23AP82, PUDP, RPL26L1, MSI1, AKR7A3, PRKAB2,
SLC31A1, LGI2, NUDT6, P4HA3, TRIM33, UBE2Q2P1, SLC17A5, TMEM87B, CCT5, GGPS1, COX16, EIF2B2, KANK4, CCDC138, FBXW11, RRAGA, AP1AR, NFRKB, DEPP1, HMGCLL1, CDCA2, NOC3L, TUBGCP2, PRKRA, ZC3H15,
CASC15, ZC3H7A, NMRK1, TMCO1, MIR499B, COX14, HOMER2, HMGN4, DDX12P, UFL1, IREB2, HTT, ACTL6B, SCNN1G, DYNLT2B, PARD3B, RBP4, GFRA3, NHSL2, MIR4326, SLC25A25, SPAG16, EPS15L1, SLC35A3, KIAA1549,
LEPR, FAM153CP, VAX2, MIR184, PFDN5, PDE1C, TMEM154, MIR4645, HIRA, PLK5, COX8C, EIF1AY, TBL1XR1, DLX4, PMAIP1, SHC4, MATCAP2, TMEM130, CHTF18, NLGN3, HIP1, SLC25A16, ZBTB20, CHCHD5, SDHAP1,
TRHDE, HDIP1, ATP6V0A4, IQCB1, ASXL2, IFT74, ENPP5, RABL3, DMRT3, DHRS3, CAMKV, NOTCH1, ZDHHC3, ATP6V0A1, MON1B, CDC123, CRACR2A, SEC22B, TRABD2A, LRPPRC, ZNF10, MARCHF7, MRPL47, CFAP300, ANKRD34C,
MAD2L1BP, GTF3C6, BDKRB2, ZDBF2, LRCH2, ZCCHC2, TSEN2, EXTL1, ARHGDIG, TRIP12, VWA1, FBXO22, ZDHHC6, CADM4, ERCC6L2-AS1, GRAMD2A, ELAPOR2, DNM3, NEFL, NUF2, ZMYM2, EIF2S3, GRK3, UGGT2, ALS2CL,
FNBP1L, VTI1A, KDM5A, ZNF132, PADI4, MTAP, SKAP2, SLC25A27, FAAP24, FAM171A1, WIPI2, GLE1, RPIA, TLCD3B, SGMS1, SKP2, PRSS3, SYPL2, MDFI, JPT2, TRMO, SCTR, SPRY2, TRPM3, PASK,
RNF187, CD8B, CEP44, METAP1D, COA1, CMTM7, SELENOT, PTF1A, LUC7L3, CTRB1, ZMIZ2, PEA15, INKA2, SLC25A48, ADCYAP1, ITGB1BP1, POLDIP2, PBX4, SPATA2, HOMEZ, LDHD, ABCC6P1, L3MBTL1, SLC2A8, RGS9,
F3, EXO1, KIZ, EXOC5, GTF3C1, ANKRA2, POMK, TPD52, MICOS10, CDH24, KLF2, AK4, FBXL20, SLC39A13, ADRB2, PSENEN, BMPR1A, SLC40A1, SLC35B1, HERC2P2, SEMA4A, HBP1, DDX42, PRKCA, LRFN3,
MRPS10, CALCOCO1, KRT10-AS1, LOC401052, INPP5K, NSUN3, BTAF1, NFATC3, KCTD18, NXPH2, MSH2, EFEMP2, SNX13, KLF8, HACD2, ORMDL2, INO80C, SNORA7A, SPACA4, FBXL19, SKAP1, APLF, RPA1, VCPKMT, DIPK1B,
ACADSB, NOP16, DNAJC13, MIR372, MIR564, TRNT1, CTR9, TXN2, EXOSC4, POLR1F, FRRS1L, COMMD8, COQ4, FLRT1, ARHGDIA, CPNE2, CCT6A3P, SMC3, CLK4, XRRA1, DISP3, IMPA1, USP36, DICER1, CIDECP1,
ASPG, SLC6A3, CIMIP6, ADCK2, NAT10, IQGAP2, TEDC2, NDUFS8, PCDHGB4, POTEF, NUP58, WHAMMP2, TMEM132E, SUGT1P3, RNF181, LIMS1, PIGP, ZNF660, LIMA1, POLR2J, DEDD, MYNN, AHDC1, PRIMA1, DNAL1,
IFT57, SLC39A3, USP18, YJU2B, PIK3CA, SH3BGRL2, SUMF2, GSTZ1, NHSL3, ATP8B1, KREMEN1, PMS2P2, NKD1, S1PR5, APBB1IP, FBLN5, CLXN, AARD, DUOXA1, CORO2B, GK5, FFAR4, ACTN2, RASL10A, BRD4,
DLG1, RBM26, DZIP3, DUSP8, SLC39A8, GSTT1, TBC1D24, CDIN1, RAD51C, HCRTR1, PAK1IP1, BLOC1S5-TXNDC5, TRMT61B, NDC80, SLC60A2, ZNF189, PGM2, ITGA1, GFOD1, ZNF70, SUV39H2, SPTSSB, MIR4691, PGD, PCOTH,
RTP4, DIPK1A, KRTAP10-1, YBEY, CCDC122, DBF4, MYPOP, EIF3I, STEAP2, SEC11C, DDX60L, ISOC2, C12orf42, ZMYM4, LCA5, SCAMP4, INTS12, JMJD4, NOD1, EID1, ACTR2, RSRC2, RGMA, B4GALNT2, SRSF12,
PPIB, LRRC8B, KCTD13, RNF166, MIR3661, SRP72, B3GNT2, BTN1A1, HLA-DPB2, CA4, TIGD5, ZNF79, LOC284648, DSEL, EAF1, SLC30A6, MIR203A, MAP6, PRSS27, ARV1, CXCR4, PPP2R5A, F5, MIR4530, LETM1,
EDEM3, MED11, RGS7, AGO3, HOXD13, CHERP, DISC1, TCP1, ERMARD, STX4, KLK13, UCP2, TIMM22, MTX2, LIX1L, ARHGEF37, ITGA8, ARF4, B3GALNT2, ARHGEF40, MMACHC, FAT4, RNPS1, MRPL39, MAT1A,
CRACDL, HSPA8, DUSP23, LRRIQ1, PRKAA1, COMMD3-BMI1, LOC100287036, PFKL, DPY19L4, ZNF230, DHRS7B, MAP3K14, MYCNOS, TMTC2, NUBP1, MAN2C1, CIB2, FAM184B, CIAO3, MKNK1, KCNQ1, MRPL33, MTHFR, UTP14A, ZFP62,
CARD10, SEPTIN11, TMEM126B, THOC7, EIF3E, ZNF780A, ZNF830, TMEM108, ADARB1, DPYSL5, DERA, AHNAK2, TSHZ2, ZNF252P, POLE4, DCDC1, HOXB13, TNFAIP1, C8orf33, ZNF454, IHH, IL11RA, MARK3, FAM185A, PRLHR,
ALG6, MIS18A, AFG2A, ANKRD17, MEF2B, EMILIN2, TRA2A, MYSM1, SLC25A51, CCL2, MRPS23, OTUD4, SART3, MIR3928, LOC375196, CCDC167, RTN4RL1, TRPV3, PGAP2, SERTAD2, FGFBP1, UBAP2, GPR173, SMOC1, DLL1,
SNORD104, SLC2A6, CFAP91, GAPVD1, VAMP3, SEC23B, CITED2, MIR4443, TBC1D16, ERCC8, TCF24, ZBTB16, MIR3960, NRDC, MANSC1, EIF4EBP1, AGO4, TNK2, PDCD5, MIR3150B, KCMF1, DDX41, PALD1, KANK1, ARRDC1-AS1,
SENP3, POT1, CAPN5, MIR636, CCZ1, CLCN3, LOC202181, TMEM230, FRZB, KICS2, CA12, ARB2A, SEMA5A, CRYGD, COMMD1, UBE2G2, NME9, COPS4, CDK19, STARD3NL, MEF2A, PAXIP1, TBC1D8B, DEPDC1B, CILP2,
PPP3CA, SERGEF, ZMYND19, TOLLIP, SMAGP, UBTD2, LINC01465, TLCD2, JHY, QPCTL, ASXL1, PRAC1, SWT1, EXOSC2, APIP, ZNF557, PDXDC2P-NPIPB14P, MRPL30, LYRM2, BLTP3A, C10orf53, PCCB, TAF5, BPTF, SCRN3,
KCNT1, YIPF2, TICAM1, CCDC87, MAP3K15, CRADD, SAYSD1, PRICKLE2, RPPH1, TOMM22, RAB9B, SERHL2, SLIRP-OT1, CTNS, CUL1, PLPPR1, NOAZFP, CUEDC2, ITPR3, ZNF75D, CYYR1, SNHG6, TIMM29, OPHN1, PACSIN3,
RFC2, FAM174B, SCGB1B2P, SPG11, CPSF4, IFIH1, FAM204A, PPWD1, ZNF823, PGBD1, CACHD1, POU2AF3, LMBRD2, OXGR1, RNF25, ATRNL1, CCDC39, CIPC, CDH9, KCNK9, FAM24B-CUZD1, ZWINT, C18ORF21, GID4, RAB3IL1,
MTMR2, RPL37A, LRRC20, SCYL2, ZNF594, SNRPA1, NTHL1, ARPC2, MPC1, WDR87, CYP4F22, PM20D2, OBSL1, ANKMY2, CEP192, COQ9, ETNPPL, ACADM, ZNF335, MFSD1, PNN, PRORSD1P, CUL9, LIG4, KDM1A,
ARHGAP20, ZNF480, ORMDL3, NFE2L1, DMRT1, MGAT2, C3orf62, TTC27, MBNL2, ADK, RAP2B, ZNF141, NUDT9, QTMAN, SPG7, TDRKH, ZNF76, CASTOR1, GSK3B, SNRPG, C6orf89, KIAA1755, MYLK, NARS1, TRIM32,
NCAPD3, CHP2, CNOT10, PNO1, ZCCHC10, SLC71A2, CDC20B, ARMCX1, FICD, NUP54, WNT9A, NEDD8-MDP1, TMEM222, PTPRT, C19orf47, BTBD7, TXNDC16, C19orf53, GPR137B, LRP3, RAB3A, LSM7, AGK, ARFGEF2, TTPA,
DDX46, LOC100507501, SIX5, MIR4649, ULK4, MYBPHL, DEUP1, DHDDS, SPA17, PRKX, EFNA2, GLP1R, PRDX4, ACAT1, ATP1A1-AS1, SF3B1, SHPK, ERCC6L2, ASB16-AS1, TBL1Y, ITGAX, IPO9, DYNC2I1, ISY1-RAB43, CCT6B,
RGS2, ORC1, ANAPC13, ZNF252P-AS1, ZNF419, AFTPH, EIF3J, SEPTIN6, GREM2, COL6A5, ZNF547, SEC61A2, PTPDC1, AMPH, GIPC1, AFG3L1P, KLHL18, PAK6-AS1, ZNF575, COPG1, SNX8, PTGDR, BTD, DENND5A, ABCE1,
HMSD, NRG3, ORC5, MAP3K13, C1QTNF12, ZNF354B, PAPOLA, ZNF438, TIAM1, SYT14, TMED1, FBXL8, USP42, RBM5, ADCK1, ZNF271P, ACACA, PHACTR3, GRK6, TMEM186, DEPDC4, C14orf93, LAMP3, PTGS2, POLR3GL,
SIGMAR1, SMIM24, ZNF397, TMEM64, STK36, ZIK1, DOCK2, DRAP1, CSTF3, NTRK3, FBN2, TBCK, MEAF6, RARA, PTPN1, POMT1, SLC22A16, LRRK1, RAP1B, DISP2, RPS23, WDR62, APOBEC3G, AURKA, KCNG2,
SHKBP1, ZNF502, CIRSR, C1GALT1, FAHD2A, PDCD11, HINT2, SURF1, TLCD1, MRPL13, SRSF10, KCNG1, MPV17, TSNAX, KCNA4, ANAPC16, PYCR1, MAPK12, MZT1, GAN, SF3A2, PYGL, CFAP210, GABRD, SF3B6,
PLIN5, EFNB2, NT5C1A, DOLPP1, RBCK1, BASP1-AS1, GLIPR1L2, MRM2, ATG14, TTC29, HELQ, SNX11, GAS7, PHOSPHO2, MIR4757, NIBAN1, POLD2, IGLON5, FBXO17, MTMR12, ST3GAL3, DNPEP, TMEM138, CXCL2, LRIG2
